# transforming growth factor beta receptor cytoplasmic mediator activity

Organism: Homo sapiens
Source: miEAA, miRPathDB GO Molecular function mature

microRNAs (28):
- hsa-miR-6891-3p
- hsa-miR-98-3p
- hsa-miR-449a
- hsa-miR-1185-2-3p
- hsa-miR-145-5p
- hsa-miR-1185-1-3p
- hsa-miR-34c-5p
- hsa-miR-125a-5p
- hsa-miR-200a-3p
- hsa-miR-155-5p
- hsa-miR-199a-5p
- hsa-miR-106b-5p
- hsa-miR-34a-3p
- hsa-miR-182-5p
- hsa-miR-302a-5p
- hsa-miR-148a-3p
- hsa-let-7f-2-3p
- hsa-miR-323a-3p
- hsa-miR-146a-5p
- hsa-miR-27a-3p
- hsa-miR-590-5p
- hsa-miR-675-3p
- hsa-miR-6072
- hsa-miR-18a-5p
- hsa-miR-205-5p
- hsa-miR-200b-3p
- hsa-miR-203a-3p
- hsa-miR-5701
